# oxalic acid secretion

Organism: Homo sapiens
Source: Gene Ontology annotations
Aspect: biological process
Evidence codes: ISS sequence or structural similarity

The controlled release of oxalic acid, ethanedioic acid, by a cell or a tissue.

Genes annotated directly (1):
- SLC26A6 (solute carrier family 26 member 6): involved in, ISS

Identifier: GO:0046724
Synonyms: oxalate secretion
Parent terms: is a oxalate transport; is a acid secretion
